# 46 XX gonadal dysgenesis

Organism: Homo sapiens
Source: GenCC gene-disease validity submissions

Genes (12):
- POLR3H (RNA polymerase III subunit H): supportive (autosomal dominant, Orphanet) PMID:30830215
- BMP15 (bone morphogenetic protein 15): supportive (autosomal dominant, Orphanet) PMID:15136966
- MSH4 (mutS homolog 4): supportive (autosomal dominant, Orphanet) PMID:28541421
- ZSWIM7 (zinc finger SWIM-type containing 7): supportive (autosomal dominant, Orphanet) PMID:34402903
- MRPS22 (mitochondrial ribosomal protein S22): supportive (autosomal dominant, Orphanet) PMID:29566152
- FIGLA (folliculogenesis specific bHLH transcription factor): supportive (autosomal dominant, Orphanet) PMID:18499083
- NUP107 (nucleoporin 107): supportive (autosomal dominant, Orphanet) PMID:26485283
- SPIDR (scaffold protein involved in DNA repair): supportive (autosomal dominant, Orphanet) PMID:27967308
- BNC1 (basonuclin zinc finger protein 1): supportive (autosomal dominant, Orphanet) PMID:30010909
- NR5A1 (nuclear receptor subfamily 5 group A member 1): supportive (autosomal dominant, Orphanet)
- PSMC3IP (PSMC3 interacting protein): supportive (autosomal dominant, Orphanet) PMID:21963259
- FSHR (follicle stimulating hormone receptor): supportive (autosomal dominant, Orphanet) PMID:7553856 PMID:11889179

Identifier: MONDO:0009299
